Organism: Mus musculus
Source: Alliance of Genome Resources curated wild-type expression
Aspect: anatomical structure

Genes expressed here (2):
- Pecam1 (platelet/endothelial cell adhesion molecule 1): (TS18, immunohistochemistry) PMID:8937744
- Sgk1 (serum/glucocorticoid regulated kinase 1): (TS15, RNA in situ) PMID:14613977

Structure: left lung rudiment vascular element
Identifier: EMAPA:16732
Parent terms: is a lung rudiment vascular element; part of left lung rudiment
